Organism: Homo sapiens
Source: Enrichr library Rummagene kinases
Set type: gene sets mined from supplementary tables of open-access papers
Resource: https://rummagene.com/

Genes (10):
PIK3CA, NOTCH1, CCND3, FBXW7, RAD51, TP53, CREBBP, SETD2, HNF1A, MSH2

Gene list: PMC9892899-Table 4.docx-4-ATR ATR
Study: PMC9892899
